Organism: Sus scrofa
Source: Gene Ontology annotations
Aspect: molecular function
Evidence codes: IEA electronic annotation

Genes annotated directly (1):
- SUCLA2: contributes to, IEA

Further genes annotated to more specific terms (25):
ACSL4 ACSL6 ACSBG2 ACSM3 ACSF2 ACSM5 ACSS1 SLC27A2 ACSS3 ACSBG1 SLC27A3 ACSF3 ACSM4 ACSL5 AACS ACSL3 SUCLG1 SLC27A4 ACSL1 ACSS2 LOC100510957 SLC27A1 SUCLG2 SLC27A5 SLC27A6

GO term: acid-thiol ligase activity
Catalysis of the joining of an acid and a thiol via a carbon-sulfur bond, with the concomitant hydrolysis of the diphosphate bond in ATP or a similar triphosphate.
Identifier: GO:0016878
Parent terms: is a ligase activity, forming carbon-sulfur bonds
Child terms with annotated genes: fatty acid ligase activity (22); CoA-ligase activity (26)
